Gene set: positive regulation of chemokine secretion
Species: Homo sapiens
Database: Harmonizome dataset GO Biological Process Annotations 2015
Description: Any process that increases the rate, frequency or extent of chemokine secretion, the regulated release of chemokines from a cell. (Gene Ontology, GO_0090197)
Link: http://amigo.geneontology.org/amigo/term/GO:0090197
Set type: biological process

Genes (8):
ALOX15B, C5, CHIA, CSF1R, IL33, IL33R, IL4R, PYCARD
